Organism: Homo sapiens
Source: DSigDB
Evidence: approved drug, PubChem bioassay activity

Targets (5):
- CHRM1 (cholinergic receptor muscarinic 1)
- CHRM4 (cholinergic receptor muscarinic 4)
- CHRM5 (cholinergic receptor muscarinic 5)
- HRH2 (histamine receptor H2)
- TP53 (tumor protein p53): Potency 2.1132 uM

Compound: METHANTHELINE BROMIDE
